# usage

Organism: Homo sapiens
Source: Harmonizome dataset GeneRIF Biological Term Annotations
Set type: biological term
Association: gene-biological term associations from literature-supported statements describing functions of genes
Measurement: association by literature curation

Genes (90):
- PDCD1 (programmed cell death 1)
- FKBP5 (FKBP prolyl isomerase 5)
- ACHE (acetylcholinesterase (Yt blood group))
- SHH (sonic hedgehog signaling molecule)
- FMR1 (fragile X messenger ribonucleoprotein 1)
- SERPINF1 (serpin family F member 1)
- LEP (leptin)
- APOE (apolipoprotein E)
- DRD3 (dopamine receptor D3)
- CYP19A1 (cytochrome P450 family 19 subfamily A member 1)
- VIM (vimentin)
- SMN2 (survival of motor neuron 2, centromeric)
- CFTR (CF transmembrane conductance regulator)
- CTCFL (CCCTC-binding factor like)
- COL1A2 (collagen type I alpha 2 chain)
- TRA (T cell receptor alpha locus)
- NECTIN4 (nectin cell adhesion molecule 4)
- DHFR (dihydrofolate reductase)
- NFE4 (nuclear factor, erythroid 4)
- BTK (Bruton tyrosine kinase)
- MDM2 (MDM2 proto-oncogene)
- PPARG (peroxisome proliferator activated receptor gamma)
- SCARB1 (scavenger receptor class B member 1)
- IGHD3-3 (immunoglobulin heavy diversity 3-3)
- MIR135B (microRNA 135b)
- MECP2 (methyl-CpG binding protein 2)
- MIR17 (microRNA 17)
- TLR4 (toll like receptor 4)
- TNF (tumor necrosis factor)
- SPI1 (Spi-1 proto-oncogene)
- JAK3 (Janus kinase 3)
- ITGB1 (integrin subunit beta 1)
- RDM1 (RAD52 motif containing 1)
- TRA2B (transformer 2 beta homolog)
- CYP2A6 (cytochrome P450 family 2 subfamily A member 6)
- ADAM15 (ADAM metallopeptidase domain 15)
- ABCB1 (ATP binding cassette subfamily B member 1)
- SCN5A (sodium voltage-gated channel alpha subunit 5)
- MST1R (macrophage stimulating 1 receptor)
- HNF1A (HNF1 homeobox A)
- TMPRSS6 (transmembrane serine protease 6)
- TCF4 (transcription factor 4)
- HLA-B (major histocompatibility complex, class I, B)
- PTHLH (parathyroid hormone like hormone)
- GRM5 (glutamate metabotropic receptor 5)
- MLANA (melan-A)
- CASR (calcium sensing receptor)
- IRF5 (interferon regulatory factor 5)
- ATM (ATM serine/threonine kinase)
- LPL (lipoprotein lipase)
- DRD2 (dopamine receptor D2)
- XCR1 (X-C motif chemokine receptor 1)
- ADAMTS13 (ADAM metallopeptidase with thrombospondin type 1 motif 13)
- CXCR4 (C-X-C motif chemokine receptor 4)
- LTC4S (leukotriene C4 synthase)
- SNRNP70 (small nuclear ribonucleoprotein U1 subunit 70)
- IGH (immunoglobulin heavy locus)
- SCN10A (sodium voltage-gated channel alpha subunit 10)
- TERT (telomerase reverse transcriptase)
- WT1 (WT1 transcription factor)
- TNFSF10 (TNF superfamily member 10)
- ACE (angiotensin I converting enzyme)
- HSD11B1 (hydroxysteroid 11-beta dehydrogenase 1)
- TRIB3 (tribbles pseudokinase 3)
- NOS2 (nitric oxide synthase 2)
- DSG3 (desmoglein 3)
- EIF4G1 (eukaryotic translation initiation factor 4 gamma 1)
- ADRB2 (adrenoceptor beta 2)
- TRD (T cell receptor delta locus)
- TRB (T cell receptor beta locus)
- ALPL (alkaline phosphatase, biomineralization associated)
- ITGA2 (integrin subunit alpha 2)
- DBI (diazepam binding inhibitor, acyl-CoA binding protein)
- CD1D (CD1d molecule)
- DMD (dystrophin)
- IL1B (interleukin 1 beta)
- TKTL1 (transketolase like 1)
- PDE8B (phosphodiesterase 8B)
- SDC1 (syndecan 1)
- ZAP70 (zeta chain of T cell receptor associated protein kinase 70)
- CASP2 (caspase 2)
- SPAST (spastin)
- TLR2 (toll like receptor 2)
- MMP11 (matrix metallopeptidase 11)
- AMHR2 (anti-Mullerian hormone receptor type 2)
- MIR29A (microRNA 29a)
- PIK3CA (phosphatidylinositol-4,5-bisphosphate 3-kinase catalytic subunit alpha)
- AKNA (AT-hook transcription factor)
- PPP1R1B (protein phosphatase 1 regulatory inhibitor subunit 1B)
- CCR5 (C-C motif chemokine receptor 5)
